Pharyngeal edema
Homo sapiens, Human Phenotype Ontology gene annotations

Abnormal accumulation of fluid leading to swelling of the pharynx.

Identifier: HP:0011855
Synonyms: Pharyngeal oedema; Swollen throat; Throat swelling
Parent terms: is a Edema; is a Abnormal pharynx morphology

Genes with this phenotype in their diseases (3):
- F12 (coagulation factor XII): hereditary angioedema type 3 (OMIM:610618)
- SERPING1 (serpin family G member 1): Hereditary angioedema type 1 (ORPHA:100050, occasional); hereditary angioedema with C1Inh deficiency (OMIM:106100)
- XPNPEP2 (X-prolyl aminopeptidase 2): Renin-angiotensin-aldosterone system-blocker-induced angioedema (ORPHA:100057, occasional)
